Organism: Homo sapiens
Source: Enrichr library lncHUB lncRNA Co-Expression
Set type: genes whose expression correlates most with the named gene across public RNA-seq samples
Resource: https://amp.pharm.mssm.edu/lnchub/

Genes (100):
- PPP3CA (protein phosphatase 3 catalytic subunit alpha)
- CAB39L (calcium binding protein 39 like)
- DHRS7 (dehydrogenase/reductase 7)
- CHRM1 (cholinergic receptor muscarinic 1)
- ANTXR2 (ANTXR cell adhesion molecule 2)
- SMTN (smoothelin)
- TMPRSS2 (transmembrane serine protease 2)
- CNN1 (calponin 1)
- CPNE4 (copine 4)
- SPOP (speckle type BTB/POZ protein)
- KLK3 (kallikrein related peptidase 3)
- TRPV6 (transient receptor potential cation channel subfamily V member 6)
- DIXDC1 (DIX domain containing 1)
- SORBS1 (sorbin and SH3 domain containing 1)
- STEAP4 (STEAP4 metalloreductase)
- ALDH1A3 (aldehyde dehydrogenase 1 family member A3)
- TPM2 (tropomyosin 2)
- TPM1 (tropomyosin 1)
- SLC30A4 (solute carrier family 30 member 4)
- AOC3 (amine oxidase copper containing 3)
- PGM3 (phosphoglucomutase 3)
- ARFGAP3 (ARF GTPase activating protein 3)
- ARHGAP6 (Rho GTPase activating protein 6)
- TRPM8 (transient receptor potential cation channel subfamily M member 8)
- PLPP1 (phospholipid phosphatase 1)
- ABCC4 (ATP binding cassette subfamily C member 4 (PEL blood group))
- RAB3B (RAB3B, member RAS oncogene family)
- STON1 (stonin 1)
- SPOCK1 (SPARC (osteonectin), cwcv and kazal like domains proteoglycan 1)
- PMEPA1 (prostate transmembrane protein, androgen induced 1)
- KLK4 (kallikrein related peptidase 4)
- BAG2 (BAG cochaperone 2)
- SETD7 (SET domain containing 7, histone lysine methyltransferase)
- LMOD1 (leiomodin 1)
- KCND3 (potassium voltage-gated channel subfamily D member 3)
- ACTA2 (actin alpha 2, smooth muscle)
- MYL9 (myosin light chain 9)
- ACP3 (acid phosphatase 3)
- SYNM (synemin)
- CREB3L4 (cAMP responsive element binding protein 3 like 4)
- JPH2 (junctophilin 2)
- SLC45A3 (solute carrier family 45 member 3)
- TESK2 (testis associated actin remodelling kinase 2)
- SLMAP (sarcolemma associated protein)
- NIBAN1 (niban apoptosis regulator 1)
- ZNF761 (zinc finger protein 761)
- CALD1 (caldesmon 1)
- PDLIM3 (PDZ and LIM domain 3)
- PPP1R12B (protein phosphatase 1 regulatory subunit 12B)
- STON1-GTF2A1L (STON1-GTF2A1L readthrough)
- SPDEF (SAM pointed domain containing ETS transcription factor)
- CSRP1 (cysteine and glycine rich protein 1)
- ACTG2 (actin gamma 2, smooth muscle)
- TMEM268 (transmembrane protein 268)
- MTREX (Mtr4 exosome RNA helicase)
- MSRB3 (methionine sulfoxide reductase B3)
- PABPC1L2A (poly(A) binding protein cytoplasmic 1 like 2A)
- ZNF615 (zinc finger protein 615)
- IRAG1 (inositol 1,4,5-triphosphate receptor associated 1)
- RDH11 (retinol dehydrogenase 11)
- RWDD2A (RWD domain containing 2A)
- PRKD1 (protein kinase D1)
- ANO7 (anoctamin 7)
- STEAP2 (STEAP2 metalloreductase)
- KCNMB1 (potassium calcium-activated channel subfamily M regulatory beta subunit 1)
- PNPLA7 (patatin like domain 7, lysophospholipase)
- NDE1 (nudE neurodevelopment protein 1)
- ZNF350 (zinc finger protein 350)
- RNF41 (ring finger protein 41)
- CAMKK2 (calcium/calmodulin dependent protein kinase kinase 2)
- SEC22C (SEC22 homolog C, vesicle trafficking protein)
- PDE9A (phosphodiesterase 9A)
- CHRNA2 (cholinergic receptor nicotinic alpha 2 subunit)
- PABPC1L2B (poly(A) binding protein cytoplasmic 1 like 2B)
- MYLK (myosin light chain kinase)
- KCNN2 (potassium calcium-activated channel subfamily N member 2)
- PDZRN3 (PDZ domain containing ring finger 3)
- NKX3-1 (NK3 homeobox 1)
- ERGIC1 (endoplasmic reticulum-golgi intermediate compartment 1)
- PGM5 (phosphoglucomutase 5)
- ADRB1 (adrenoceptor beta 1)
- RAB23 (RAB23, member RAS oncogene family)
- PDLIM5 (PDZ and LIM domain 5)
- FGF13 (fibroblast growth factor 13)
- ACACA (acetyl-CoA carboxylase alpha)
- NWD1 (NACHT and WD repeat domain containing 1)
- ZNF613 (zinc finger protein 613)
- STEAP1 (STEAP family member 1)
- SERINC4 (serine incorporator 4)
- TXNDC16 (thioredoxin domain containing 16)
- NAAA (N-acylethanolamine acid amidase)
- TAGLN (transgelin)
- GOLM1 (golgi membrane protein 1)
- CPED1 (cadherin like and PC-esterase domain containing 1)
- KANK2 (KN motif and ankyrin repeat domains 2)
- MYH11 (myosin heavy chain 11)
- HOXB13 (homeobox B13)
- DMXL1 (Dmx like 1)
- SYNPO2 (synaptopodin 2)
- OR51E2 (olfactory receptor family 51 subfamily E member 2)

Gene list: PDZRN3-AS1
